interdigital webbing
Mus musculus (genes given as human orthologs), Harmonizome dataset MPO Gene-Phenotype Associations

fold of skin, or web, between the toes that is not normally present (Mammalian Phenotype Ontology, MP_0000571)

Link: http://www.informatics.jax.org/searches/Phat.cgi?id=MP:0000571
Set type: phenotype
Association: gene-phenotype associations from phenotyping studies of knockout mice
Measurement: association by various assays depending on phenotype

Genes (15):
- ADAMTS20 (ADAM metallopeptidase with thrombospondin type 1 motif 20)
- PHGDH (phosphoglycerate dehydrogenase)
- RIPK4 (receptor interacting serine/threonine kinase 4)
- HOXA13 (homeobox A13)
- ZBTB16 (zinc finger and BTB domain containing 16)
- GRHL2 (grainyhead like transcription factor 2)
- HOXD13 (homeobox D13)
- GLI3 (GLI family zinc finger 3)
- SMOC1 (SPARC related modular calcium binding 1)
- GRIP1 (glutamate receptor interacting protein 1)
- APAF1 (apoptotic peptidase activating factor 1)
- BHLHA9 (basic helix-loop-helix family member a9)
- RARA (retinoic acid receptor alpha)
- ADAMTS5 (ADAM metallopeptidase with thrombospondin type 1 motif 5)
- CHUK (component of inhibitor of nuclear factor kappa B kinase complex)
